Organism: Sus scrofa
Source: Gene Ontology annotations
Aspect: cellular component
Evidence codes: IEA electronic annotation

Genes annotated directly (1):
- EIF1 (eukaryotic translation initiation factor 1): part of, IEA

GO term: multi-eIF complex
A multifactor complex composed of multiple translation initiation factors and the initiatior tRNAiMet, which is ready to bind to the small (40S) ribosome to form the 43S preinitiation complex. In S. cerevisiae, this complex is composed of eIF1, eIF2, eIF3, and eIF5.
Identifier: GO:0043614
Synonyms: multifactor translation initiation factor (eIF) complex
Parent terms: is a ribonucleoprotein complex; part of cytoplasm
